inherited fatty acid metabolism disorder
Homo sapiens, GenCC gene-disease validity submissions

Identifier: MONDO:0037858

Shown not to apply (1):
- CPT1B (carnitine palmitoyltransferase 1B): no known disease relationship (unknown, ClinGen) PMID:18023382
